Organism: Homo sapiens
Source: Harmonizome dataset GWASdb SNP-Disease Associations
Set type: disease
Association: gene-disease associations by manual GWAS curation
Measurement: genetic association by data aggregation from genome-wide association and other genetic association studies

Genes (85):
- HLA-DPB2 (major histocompatibility complex, class II, DP beta 2 (pseudogene))
- HLA-DPB1 (major histocompatibility complex, class II, DP beta 1)
- HLA-DPA1 (major histocompatibility complex, class II, DP alpha 1)
- HLA-B (major histocompatibility complex, class I, B)
- PSORS1C1 (psoriasis susceptibility 1 candidate 1)
- F8 (coagulation factor VIII)
- IL10 (interleukin 10)
- TSC22D1 (TSC22 domain family member 1)
- WNT9B (Wnt family member 9B)
- NTN4 (netrin 4)
- TMEM164 (transmembrane protein 164)
- CTLA4 (cytotoxic T-lymphocyte associated protein 4)
- PRR27 (proline rich 27)
- NOX4 (NADPH oxidase 4)
- NLGN4X (neuroligin 4 X-linked)
- NELL1 (neural EGFL like 1)
- CCHCR1 (coiled-coil alpha-helical rod protein 1)
- MAMLD1 (mastermind like domain containing 1)
- DAB1 (DAB adaptor protein 1)
- MPDZ (multiple PDZ domain crumbs cell polarity complex component)
- MICA (MHC class I polypeptide-related sequence A)
- MOG (myelin oligodendrocyte glycoprotein)
- ERAP1 (endoplasmic reticulum aminopeptidase 1)
- C6orf15 (chromosome 6 open reading frame 15)
- FGF12 (fibroblast growth factor 12)
- VWF (von Willebrand factor)
- POLR1HASP (POLR1H antisense, pseudogene)
- HCP5 (HLA complex P5)
- KLRC4 (killer cell lectin like receptor C4)
- STAT4 (signal transducer and activator of transcription 4)
- PSORS1C2 (psoriasis susceptibility 1 candidate 2)
- TFCP2L1 (transcription factor CP2 like 1)
- HLA-F-AS1 (HLA-F antisense RNA 1)
- MICB (MHC class I polypeptide-related sequence B)
- DDR1 (discoidin domain receptor tyrosine kinase 1)
- MUCL3 (mucin like 3)
- DDX39B (DExD-box helicase 39B)
- LTA (lymphotoxin alpha)
- HCG18 (HLA complex group 18)
- RNF175 (ring finger protein 175)
- TRIM26 (tripartite motif containing 26)
- NFKBIL1 (NFKB inhibitor like 1)
- FOXP1 (forkhead box P1)
- CLASP2 (cytoplasmic linker associated protein 2)
- ATP6V1G2 (ATPase H+ transporting V1 subunit G2)
- VARS2 (valyl-tRNA synthetase 2, mitochondrial)
- ATP6V1G2-DDX39B (ATP6V1G2-DDX39B readthrough (NMD candidate))
- CCDC180 (coiled-coil domain containing 180)
- ASTN2 (astrotactin 2)
- LACC1 (laccase domain multifunctional purine nucleosidase 1)
- HLA-F (major histocompatibility complex, class I, F)
- SFTA2 (surfactant associated 2)
- GPM6A (glycoprotein M6A)
- POU5F1 (POU class 5 homeobox 1)
- KLRK1 (killer cell lectin like receptor K1)
- CSMD1 (CUB and Sushi multiple domains 1)
- HCG27 (HLA complex group 27)
- FBXL2 (F-box and leucine rich repeat protein 2)
- MUC22 (mucin 22)
- DOCK4 (dedicator of cytokinesis 4)
- UBP1 (upstream binding protein 1)
- NSMCE2 (NSE2 SUMO ligase component of SMC5/6 complex)
- MCF2L2 (MCF.2 cell line derived transforming sequence-like 2)
- DCC (DCC netrin 1 receptor)
- ZC3H13 (zinc finger CCCH-type containing 13)
- WDFY4 (WDFY family member 4)
- EFCAB11 (EF-hand calcium binding domain 11)
- PPP1R10 (protein phosphatase 1 regulatory subunit 10)
- MDC1 (mediator of DNA damage checkpoint 1)
- JARID2 (jumonji and AT-rich interaction domain containing 2)
- IL1R2 (interleukin 1 receptor type 2)
- WWTR1 (WW domain containing transcription regulator 1)
- CCDC42 (coiled-coil domain containing 42)
- LOC100287329 (uncharacterized LOC100287329)
- ACSBG1 (acyl-CoA synthetase bubblegum family member 1)
- FXYD5 (FXYD domain containing ion transport regulator 5)
- FYCO1 (FYVE and coiled-coil domain autophagy adaptor 1)
- ILDR1 (immunoglobulin like domain containing receptor 1)
- CDHR3 (cadherin related family member 3)
- CDSN (corneodesmosin)
- TCF19 (transcription factor 19)
- CPVL (carboxypeptidase vitellogenic like)
- UBAC2 (UBA domain containing 2)
- RSPO4 (R-spondin 4)
- UBASH3B (ubiquitin associated and SH3 domain containing B)

Set: vasculitis
A vascular disease that is characterized by inflammation of the blood vessels. (Human Disease Ontology, DOID_865)
Link: http://jjwanglab.org/gwasdb/gwasdb2/gwasdb2/go_trait/DOID:865
